SETDB1 (SET domain bifurcated histone lysine methyltransferase 1)
Homo sapiens, ChEA3 tissue library, urinary

Content: genes co-expressed with the factor in samples of this tissue

Co-expressed genes (300):
WDR33, CLK2, POGZ, SMARCAD1, MBTD1, CECR2, SMARCC1, ZMYM4, TARBP1, SCAF8, DHX15, FUBP1, TUT4, ACIN1, NFRKB, SF3B1, RAVER2, MSH6, CHD1L, METTL3, POLE, DROSHA, NUP160, SFPQ, BCL9,
ZMYM3, PHF10, CACHD1, WDR19, DCAF16, BRD8, LIG3, MTF2, GDF11, ARNT, GOLGA2P7, VPS45, N4BP2, EWSR1, TPR, ILF3, ZFP62, INTS3, PLCH1, NONO, IFT172, CEP95, IQCB1, NFXL1, CPSF3,
TRA2B, KDM3B, TIA1, PPWD1, CPAP, NSD1, U2SURP, CDK5RAP2, TRIM45, KIF15, HNRNPDL, ZNF740, DHX9, TTLL4, TRIT1, CHD7, CHD8, KDM2B, CHTOP, HNRNPR, CCDC14, CEP57, TNKS, ROBO1, ZNF300,
CTPS2, POU2F1, ANAPC1, RBBP4, MKS1, UNK, CHD4, CBX2, ORC2, TP53BP1, EMILIN3, NASP, MEX3A, PLAG1, WDR48, USP28, BCLAF1, TCERG1, TASOR, SUGP2, PDS5A, ITGB3BP, PRP4K, NUCKS1, CDC7,
RBM26, ZMYM2, DNMT3A, ZNF266, KANSL3, SETD5, EML4, MRE11, RBM39, MTREX, PIP5K1A, ZNF594, THOC1, SRSF11, ZGRF1, STK36, PHIP, SUPT7L, MCM3, LIG1, ZNF146, DPY19L3, EPB41, ADGRA3, MED12,
HSF2, KDM1A, SMARCD1, RP11-22B23.1, HNRNPL, ZKSCAN8, GTF3C3, REPS1, RFC1, PLCG1, TIMELESS, ZNF248, BMP7, DHX57, AFDN, PUM1, ZNF644, ERCC3, LMNB1, ZNF84, RBM12, INTS8, RBFOX2, DHX40, ALMS1,
XPO1, NUP133, TMPO, FAM117B, FNBP4, NVL, PRKD3, BPTF, PRPF39, RCC2, ZNF286A, COPG2, MED23, KIAA0753, UNC5C, EIF4G3, SIKE1, MTMR4, OCA2, INTS6L, TOPBP1, ZNF510, STOX2, APBA2, POLA1,
MIB1, NAALAD2, RRP7BP, UBE4B, CEP290, MYO3A, SPSB4, TCAF1, ARID2, ARHGEF11, SIMC1, MACROH2A2, SKP2, ACVR2B, KIF7, KLHL23, ADGRL3, EXOSC10, ZNF776, CKAP5, CDCA7, RBBP6, IREB2, CCDC77, HMG20A,
UBTF, PBRM1, CHD6, C2CD5, PABPC4L, LRP4, OSGEP, PHF8, SRSF1, LYSMD1, PMS1, BRSK1, PRPF40A, ADAM11, CCDC138, SMC3, POLE2, UBE2O, THOC2, PTCD3, TGIF2, MYCN, PAN2, CEP85, MSL1,
WDR27, BLM, DCTN4, FANCA, EZH2, MTA1, CLASP2, E2F5, SNRNP200, COLGALT2, ZNF202, EPHA4, NEO1, ZNF74, PODXL2, RPL4, DDX42, HEATR6, MAP3K7, RFC5, ABI2, SRSF7, NAP1L1, THRAP3, PASK,
MGA, BTAF1, WASF1, SFSWAP, CHD1, MSH2, SMARCA4, PBX2, BCL7A, TOP2A, ROBO2, KHDRBS1, ZNF326, TOP3B, PHF14, ICE2, NOTCH2, EEF1G, SLC35E2B, ELP1, WTAP, UBP1, RCOR2, ARL5B, PNMA8A,
MCM2, ZNF334, AC093838.4, CPSF7, SCUBE3, VHL, HNRNPA3, SMC6, WDR35, PSIP1, NPIPA1, MIS18BP1, SMARCA5, KNTC1, RBMX, YLPM1, CAD, MED24, VN1R1, ELOVL2, PCM1, PTPN13, TEX10, MCM6, SUPT16H
